Organism: Mus musculus
Source: MSigDB 2026.2.Mm, GO biological process

Members (45):
- Ager (advanced glycosylation end product-specific receptor)
- Azgp1 (alpha-2-glycoprotein 1, zinc)
- B2m (beta-2 microglobulin)
- Cd1d1 (CD1d1 antigen)
- Ceacam1 (CEA cell adhesion molecule 1)
- Cyrib (CYFIP related Rac1 interactor B)
- Fadd (Fas associated via death domain)
- H2-D1 (histocompatibility 2, D region locus 1)
- H2-K1 (histocompatibility 2, K1, K region)
- H2-M1 (histocompatibility 2, M region locus 1)
- H2-M10.1 (histocompatibility 2, M region locus 10.1)
- H2-M11 (histocompatibility 2, M region locus 11)
- H2-M2 (histocompatibility 2, M region locus 2)
- H2-M3 (histocompatibility 2, M region locus 3)
- H2-M9 (histocompatibility 2, M region locus 9)
- H2-Q10 (histocompatibility 2, Q region locus 10)
- H2-Q6 (histocompatibility 2, Q region locus 6)
- H2-Q7 (histocompatibility 2, Q region locus 7)
- H2-T23 (histocompatibility 2, T region locus 23)
- H2-T24 (histocompatibility 2, T region locus 24)
- H2-T3 (histocompatibility 2, T region locus 3)
- H60b (histocompatibility 60b)
- H60c (histocompatibility 60c)
- Hspa8 (heat shock protein family A (Hsp70) member 8)
- Il12a (interleukin 12a)
- Il12b (interleukin 12b)
- Il23a (interleukin 23, alpha subunit p19)
- Il7r (interleukin 7 receptor)
- Klrd1 (killer cell lectin-like receptor, subfamily D, member 1)
- Mr1 (major histocompatibility complex, class I-related)
- Muc4 (mucin 4)
- Nckap1l (NCK associated protein 1 like)
- Nectin2 (nectin cell adhesion molecule 2)
- P2rx7 (purinergic receptor P2X, ligand-gated ion channel, 7)
- Pnp (purine-nucleoside phosphorylase)
- Ppp3cb (protein phosphatase 3, catalytic subunit, beta isoform)
- Ptprc (protein tyrosine phosphatase receptor type C)
- Pvr (poliovirus receptor)
- Raet1d (retinoic acid early transcript delta)
- Raet1e (retinoic acid early transcript 1E)
- Ripk3 (receptor-interacting serine-threonine kinase 3)
- Slc22a13 (solute carrier family 22 (organic cation transporter), member 13)
- Stx7 (syntaxin 7)
- Tap2 (transporter 2, ATP-binding cassette, sub-family B (MDR/TAP))
- Xcl1 (chemokine (C motif) ligand 1)

Set: GOBP_REGULATION_OF_T_CELL_MEDIATED_CYTOTOXICITY
regulation of T cell mediated cytotoxicity
Exact source: GO:0001914
